# histone h3-k4 methylation

Organism: Homo sapiens
Source: Harmonizome dataset GO Biological Process Annotations
Set type: biological process
Association: gene-biological process associations from curated gene annotations
Measurement: association by literature curation

The modification of histone H3 by addition of a methyl group to lysine at position 4 of the histone. (Gene Ontology, GO_0051568)

Genes (28):
ARID4A, ASH1L, ASH2L, CTR9, CXXC1, DPY30, KDM6A, KMT2A, KMT2B, KMT2C, KMT2D, KMT2E, NSD3, OGT, PAXIP1, PRDM9, RBBP5, RTF1, SETD1A, SETD1B, SETD3, SETMAR, SKIC8, TET2, TET3,
WDR5, WDR82, ZNF335

Link: http://amigo.geneontology.org/amigo/term/GO:0051568
